oxidative single-stranded DNA demethylation (GO:0035552)
Homo sapiens, miEAA, GO Annotations indirect mature

microRNAs (45):
- hsa-let-7b-5p
- hsa-miR-1225-3p
- hsa-miR-1233-3p
- hsa-miR-127-5p
- hsa-miR-1273h-5p
- hsa-miR-1972
- hsa-miR-30b-3p
- hsa-miR-30c-1-3p
- hsa-miR-30c-2-3p
- hsa-miR-3122
- hsa-miR-3689a-3p
- hsa-miR-3689b-3p
- hsa-miR-3689c
- hsa-miR-378a-5p
- hsa-miR-3913-5p
- hsa-miR-3928-5p
- hsa-miR-4266
- hsa-miR-450a-1-3p
- hsa-miR-4641
- hsa-miR-4650-5p
- hsa-miR-4695-5p
- hsa-miR-4738-5p
- hsa-miR-4743-5p
- hsa-miR-4768-3p
- hsa-miR-4768-5p
- hsa-miR-4779
- hsa-miR-5587-5p
- hsa-miR-6134
- hsa-miR-6513-5p
- hsa-miR-6731-5p
- hsa-miR-6779-5p
- hsa-miR-6780a-5p
- hsa-miR-6788-5p
- hsa-miR-6801-5p
- hsa-miR-6806-3p
- hsa-miR-6807-5p
- hsa-miR-6833-3p
- hsa-miR-6873-3p
- hsa-miR-6878-5p
- hsa-miR-7977
- hsa-miR-8060
- hsa-miR-8085
- hsa-miR-887-5p
- hsa-miR-942-5p
- hsa-miR-98-5p
